GO term: pyrophosphatase activity
Species: Candida dubliniensis CD36
Database: Gene Ontology annotations
Description: Catalysis of the hydrolysis of a pyrophosphate bond (diphosphate bond) between two phosphate groups.
Identifier: GO:0016462
Parent terms: is a hydrolase activity, acting on acid anhydrides, in phosphorus-containing anhydrides
Child terms with annotated genes: exopolyphosphatase activity (1); inorganic diphosphate phosphatase activity (2); diphosphoinositol-polyphosphate diphosphatase activity (2); bis(5'-nucleosyl)-tetraphosphatase activity (1); nucleoside diphosphate phosphatase activity (2); ribonucleoside triphosphate phosphatase activity (110); DNA 5'-adenosine monophosphate hydrolase activity (1); nucleoside triphosphate diphosphatase activity (2); bis(5'-adenosyl)-triphosphatase activity (1); DNA-3'-diphospho-5'-guanosine diphosphatase activity (2); 5'-(N(7)-methyl 5'-triphosphoguanosine)-[mRNA] diphosphatase activity (1); 5'-(N(7)-methylguanosine 5'-triphospho)-[mRNA] hydrolase activity (1)
Aspect: molecular function
Evidence codes: IEA electronic annotation

Genes annotated directly (2):
- CD36_52040 (polyphosphatase): enables, IEA
- CD36_20510 (exopolyphosphatase): enables, IEA

Further genes annotated to more specific terms (119):
MLT1, CD36_28840, PMA1, CD36_45920, CD36_85340, PR26, SPF1, CCT7, RAD51, ORC4, CAF16, CD36_50570, RLI1, DLH1, MODF, CDR2, RVB2, RIX7, RAS2, CD36_02220, CDC47, ENA21, ARF1, RPT5, MLH3,
CRP1, CD36_04380, CD36_22910, RPT1, AFL1, MTG2, SUP35, CDC54, CD36_03060, ROA1, YTA6, ADP1, RFC2, RPT6, SRP101, ATM1, ENA2, YPT53, CTF18, CCT5, ARF3, CD36_54500, HRT2, SNQ2, CD36_45750,
ELF1, TCP1, CD36_71050, BMS1, CD36_87150, RFC5, DRG1, YOR1, PXA2, MCM6, CD36_17110, RFC4, CD36_62410, MDL2, GDA1, CD36_65180, BRN1, YME1, CCT6, MEF2, TEF1, CDR11, CD36_33830, CD36_12130, CCT8,
CD36_15760, CD36_32210, RPT4, CCT2, PMC1, SIW14, KIP2, CD36_06590, CD36_28780, SRP54, CD36_42650, SMC1, CD36_42960, CCT3, RHB1, YCS4, RFC1, CDR3, CDR1, PMR1, TEF2, CD36_46380, PIF1, GCD11, CD36_86130,
CD36_31350, DCP2, CD36_84180, GCN20, CD36_70630, YPT7, DYN1, CCC2, CD36_28600, CD36_46260, HAM1, YCF1, PIM1, HST6, PXA1, MDR1, AFG1, CD36_83200, CD36_25080
